TGM6 (Homo sapiens): relations recorded in MSigDB transcription factor motif sets

TGM6 has its expression controlled by ESRRA; MAZ; VSX1.